# GFI1 (growth factor independent 1 transcriptional repressor)

Organism: Homo sapiens
Source: ChEA3 tissue library, other lower GI
Content: genes co-expressed with the factor in samples of this tissue

Co-expressed genes (300):
SDHD, SCP2, SOWAHB, TSPAN8, FUCA1, MYO5B, EPCAM, GCH1, IDH3A, TNIK, EPB41L4B, EPB41L3, GSKIP, GHITM, SUCLG2, MTARC2, CDC50B, PPP1CC, RBM47, TNFRSF11A, CASP3, LRRC66, PTGER4, ABHD3, AFG3L2,
MTMR11, TDP2, FABP1, NDFIP2, CHP2, GPAT3, PDSS1, TDRD7, RNF19B, PARP12, CASP7, TOM1L1, ADTRP, GPD1L, CDKN2B, CLRN3, GSDMB, TLDC2, CHPT1, ENPEP, XK, CYP2C18, CAB39, SBDS, SH3BGRL2,
TMPRSS2, SLC35D2, HSD17B11, HHLA2, KCTD3, CLDN23, SOWAHA, PLS1, GBP3, PFKFB2, OTC, NET1, ENTPD5, CEBPG, HACL1, STX3, PRKAB2, GBA3, TRIM36, PBLD, KLHDC2, TM4SF20, PLEKHS1, GALNT12, CHN2,
DEPDC7, RGS2, F2RL1, TRIM14, UQCRC2, GIPC2, MCU, MYO1D, PLA2G12B, TRIM10, FDX1, NR1I2, SEL1L3, CD244, ATP1B3, NPY6RP, DDC, B3GALT5, CDH17, SLC30A10, KRT20, MYO1A, CKMT1A, STRADB, OIT3,
NCOA4, ABCD3, SLC17A4, ME2, TMEM171, RAVER2, TEP1, PAQR8, VDR, KLF5, GOLIM4, IL13RA1, CD3E, ALDH3A2, ACOX1, ERICH4, DSC2, MOGAT2, SLC25A20, MXD1, ATP1B1, CCL15, TRGC2, AQP11, B3GNT5,
PI4K2B, PON2, GALNT3, VIL1, LYSMD2, KLF3, DQX1, SLC27A2, NAT2, FRMD3, SLC5A1, SEPHS2, MGAT4A, RAP1A, CRYBG1, KBTBD11, CD2AP, PNLIPRP2, CREBL2, CROT, HTR4, ACBD5, HKDC1, SNX4, CDS1,
GSTA1, LPIN2, LGALS4, HSD17B4, PAPSS2, CRYL1, TMCC3, CYP2C9, DSG2, TINAG, DENND1C, TGFA, A1CF, DHRS11, IRF8, GPA33, ANKS4B, SEMA6D, ATP8B1, RNF128, TRGV10, ACAA2, PLAC8, SMPDL3A, CCDC47,
KHK, C17orf78, SIGLEC12, SLC26A3, ACKR4, EMB, ACADM, TMEM253, VWA5A, CKMT1B, C1orf115, ASAH2, SLC22A23, FMO4, SLC36A1, RIOK3, LY75, SLC25A5, CMAS, GNG12, CTSS, CGN, SLC51B, DUSP16, BCL2L11,
TMEM59, SLC31A1, UBASH3A, NR3C2, ALDH9A1, EPS8L3, USH1C, ZNF511-PRAP1, KLKB1, FOLH1, KAT2B, AKR1B10, ACSS2, CDR2, FMO5, HNF4G, NBR1, EGLN1, CYP2C19, TM9SF2, CYP4F12, AADAC, PRAP1, ADIPOR2, PLEKHA7,
BECN1, PLCXD2, MICAL2, SGK2, AKAP1, PTPRH, MTM1, CMTM4, CAPN13, MTMR4, NT5C3A, POF1B, NGEF, APPL2, SDHB, FAM3B, UAP1, RMDN3, NAT8B, HEBP1, PCK1, ABCG2, AKR1C3, ACE2, TMEM150B,
TSPAN3, B3GNT7, CDK8, MEP1B, ABCB10, GUCY2C, STK38, PICALM, TPD52, LRATD1, IYD, PCYT1A, UBE2J1, SLC35G1, EGLN3, CLINT1, TFF3, RBP2, CMBL, NIPA1, CYP3A4, ABCG8, UQCRFS1, FOXA3, PRR15L,
BMX, LRRC8D, GATM, BNIP5, FBP1, CMPK1, CDHR2, UGP2, SLC4A4, RAB11FIP1, SLC15A1, PRKCD, IQGAP2, CDKN1B, TMEM164, ALDOB, NPTN, FA2H, PPP1R14D, HIGD1A, YBX2, PDK4, GDA, TMEM236, MAN1A1
